Organism: Mus musculus (genes given as human orthologs)
Source: Harmonizome dataset MPO Gene-Phenotype Associations
Set type: phenotype
Association: gene-phenotype associations from phenotyping studies of knockout mice
Measurement: association by various assays depending on phenotype

Genes (27):
- FOXM1 (forkhead box M1)
- PITX2 (paired like homeodomain 2)
- NACA (nascent polypeptide associated complex subunit alpha)
- TTN (titin)
- MYH10 (myosin heavy chain 10)
- RXRA (retinoid X receptor alpha)
- SMYD1 (SET and MYND domain containing 1)
- PARD3 (par-3 family cell polarity regulator)
- GAB1 (GRB2 associated binding protein 1)
- BMP10 (bone morphogenetic protein 10)
- MOSPD3 (motile sperm domain containing 3)
- TAB1 (TGF-beta activated kinase 1 (MAP3K7) binding protein 1)
- PRDM16 (PR/SET domain 16)
- EPO (erythropoietin)
- TH (tyrosine hydroxylase)
- PBRM1 (polybromo 1)
- NPRL3 (NPR3 like, GATOR1 complex subunit)
- EPOR (erythropoietin receptor)
- LATS2 (large tumor suppressor kinase 2)
- MED1 (mediator complex subunit 1)
- MED24 (mediator complex subunit 24)
- FGFR2 (fibroblast growth factor receptor 2)
- HAND1 (heart and neural crest derivatives expressed 1)
- SEC24B (SEC24 homolog B, COPII component)
- CYP51A1 (cytochrome P450 family 51 subfamily A member 1)
- GRK2 (G protein-coupled receptor kinase 2)
- MEF2C (myocyte enhancer factor 2C)

Gene set: ventricular hypoplasia
underdevelopment or reduced size, usually due to a reduced number of cells, of one or both of the two lower chambers of the heart (Mammalian Phenotype Ontology, MP_0000279)
Link: http://www.informatics.jax.org/searches/Phat.cgi?id=MP:0000279
